Organism: Homo sapiens
Source: Harmonizome
Anatomical structure and cell type biomarker annotations from the HuBMAP ASCT+B tables, augmented with RNA-seq coexpression data from ARCHS4

## Kidney_CT1_Collecting Duct Cell
Genes: CDH1, GATA3, KRT8

## Brain_CT2_MGE 247
Genes: COL5A2, LPAR1

## Extrapulmonary bronchus_CT1_tracheobronchial chondrocyte
Genes: COL1A2, COL2A1, DCN, MFAP4

## Brain_CT2_MSN 206
Genes: EBF1, GLI3

## Brain_CT2_CGE 286
Genes: CXCL14, NDNF, NMBR

## Placenta_CT1_extravillous trophoblast
Genes: HLA-G, KRT7, MCAM, PLAC8

## Brain_CT2_Splat 432
Genes: CPA3, FCER1A, HDC

## Small intestine_CT1_goblet
Genes: CLCA4, ITLN1, MUC2, SLC26A2

## Prostate gland_CT1_hillock epithelia
Genes: AKR1C1, KRT13, LYPD3

## Brain_CT2_LLC 269
Genes: CHST9, IFI44, ISM1

## Brain_CT2_Amex 161
Genes: MEPE, S100Z, TG

## Brain_CT2_CBI 298
Genes: RELN, SLC6A5, VCAN

## Brain_CT2_URL 310
Genes: RELN

## Brain_CT2_CGE 283
Genes: CXCL14, SEMA3C, SYT10

## Brain_CT2_Splat 348
Genes: HOXD3, SALL3

## Brain_CT2_DG 202
Genes: ADRA1A, TTR

## Brain_CT2_Splat 374
Genes: LMX1A, TFAP2B

## Large intestine_CT1_capillary endothelium
Genes: CD34, CD36, CD93, PECAM1

## Brain_CT2_DLCT6b 107
Genes: ITGA11, SYT6

## Brain_CT2_DLCT6b 110
Genes: CAV1, SULF1, TRIM22

## Brain_CT2_Splat 361
Genes: GATA3, SIX3, TAC1

## Brain_CT2_LRL 317
Genes: BMP5

## Brain_CT2_Misc 314
Genes: PCP2

## Placenta_CT1_uterine NK cell
Genes: NCAM1

## Brain_CT2_Splat 410
Genes: AVP

## Brain_CT2_DLIT 145
Genes: ALKAL2

## Brain_CT2_Thex 448
Genes: ETV1, NDRG1

## Brain_CT2_ULIT 123
Genes: PDGFD

## Spleen_CT1_Blood Endothelial Cell
Genes: CD34, PECAM1, THBD

## Small intestine_CT1_absorptive
Genes: CA2, SI


Collection: HuBMAP ASCT+B Augmented with RNA-seq Coexpression
